Organism: Xenopus laevis
Source: Xenbase phenotype annotations

Genes whose perturbation gives this phenotype (3):
- rho.2.L (rhodopsin, gene 2 L homeolog): CRISPR PMID:28761125
- rho.L (rhodopsin L homeolog): CRISPR PMID:28761125
- rho.S (rhodopsin S homeolog): CRISPR PMID:28761125

Phenotype: abnormal photoreceptor layer morphology
Any unspecified morphological anomaly of the photoreceptor layer, such as, for example, abnormal shape or colour.
Identifier: XPO:0101861
Synonyms: abnormal morphology of photoreceptor layer
